# familial temporal lobe epilepsy 1

Organism: Rattus norvegicus
Source: Alliance of Genome Resources disease annotations
Evidence codes: IEA electronic annotation

A temporal lobe epilepsy characterized by autosomal dominant inheritance of partial seizures originating from the temporal lobe that are often accompanied by auditory symptoms and that has material basis in heterozygous mutation in the LGI1 gene on chromosome 10q24.

Associated genes (1):
- Lgi1 (leucine-rich, glioma inactivated 1): implicated via orthology, IEA based on LGI1 (Hsa), Lgi1 (Mmu)

Identifier: DOID:0060748
Synonyms: ADLTE; ADPEAF; AUTOSOMAL DOMINANT EPILEPSY WITH AUDITORY FEATURES; Autosomal Dominant Lateral Temporal Lobe Epilepsy; Autosomal dominant partial epilepsy with auditory features; ETL1
Parent terms: is a autosomal dominant disease; is a temporal lobe epilepsy; is a sleep disorder
